Organism: Gallus gallus
Source: Gene Ontology annotations
Aspect: biological process
Evidence codes: IEA electronic annotation; ISS sequence or structural similarity

Genes annotated directly (2):
- ASZ1 (ankyrin repeat, SAM and basic leucine zipper domain containing 1): involved in, IEA
- MOV10 (Mov10 RISC complex RNA helicase): involved in, IEA; ISS

Further genes annotated to more specific terms (16):
- DNMT3A (DNA methyltransferase 3 alpha)
- FKBP6 (FK506 binding protein 6)
- MAEL (maelstrom spermatogenic transposon silencer)
- MORC1 (MORC family CW-type zinc finger 1)
- MPHOSPH8 (M-phase phosphoprotein 8)
- PIWIL1 (piwi like RNA-mediated gene silencing 1)
- PPHLN1 (periphilin 1)
- SETDB1 (SET domain bifurcated histone lysine methyltransferase 1)
- SMYD5 (SMYD family member 5)
- TASOR (transcription activation suppressor)
- TDRD1 (tudor domain containing 1)
- TDRD5 (tudor domain containing 5)
- TDRD9 (tudor domain containing 9)
- TNRC18 (trinucleotide repeat containing 18)
- ZCCHC11 (zinc finger CCHC-type containing 11)
- ZCCHC6 (zinc finger CCHC-type containing 6)

GO term: transposable element silencing
Any process that decreases the frequency, rate or extent of transposable element expression. Includes both DNA transposons and retrotransposons.
Identifier: GO:0010526
Synonyms: negative regulation of transposition, RNA-mediated
Parent terms: is a negative regulation of gene expression
Regulates: negatively regulates retrotransposition
Child terms with annotated genes: transposable element silencing by heterochromatin formation (14); transposable element silencing by mRNA destabilization (3)
